# Transmembrane transport: sulfate

Organism: Caenorhabditis elegans
Source: WormCat

Genes (8):
- sulp-6 (STAS domain-containing protein)
- sulp-4 (STAS domain-containing protein)
- sulp-1 (STAS domain-containing protein)
- sulp-2 (STAS domain-containing protein)
- sulp-5 (STAS domain-containing protein)
- sulp-3 (Sulfate permease family protein 3)
- sulp-7 (SLC26A/SulP transporter domain-containing protein;STAS domain-containing protein)
- sulp-8 (STAS domain-containing protein)
